Organism: Macaca mulatta
Source: Gene Ontology annotations
Aspect: molecular function
Evidence codes: IEA electronic annotation

Genes annotated directly (1):
- NUDT1: enables, IEA

GO term: O6-methyl-dGTP hydrolase activity
Catalysis of the reaction O6-methyl-dGTP + H2O = O6-methyl-dGMP + diphosphate + H+.
Identifier: GO:0106433
Parent terms: is a hydrolase activity, acting on acid anhydrides, in phosphorus-containing anhydrides
